Relations of Homo sapiens PHF11 in curated interaction databases, through Pathway Commons

PHF11 interacts with A1BG (BioGRID) [PMID 33961781]; A2M (BioGRID) [PMID 33961781]; A2ML1 (BioGRID) [PMID 33961781]; ACP3 (BioGRID) [PMID 33961781]; ACP7 (BioGRID) [PMID 33961781]; AGPAT2 (BioGRID) [PMID 21988832]; AGT (BioGRID) [PMID 33961781]; AHNAK2 (BioGRID) [PMID 33961781]; AHSG (BioGRID) [PMID 33961781]; AKR1B10 (BioGRID) [PMID 33961781]; ALB (BioGRID) [PMID 33961781]; ALOX12B (BioGRID) [PMID 33961781]; ANXA8 (BioGRID) [PMID 33961781]; APCS (BioGRID) [PMID 33961781]; APOA1 (BioGRID) [PMID 33961781]; APOA2 (BioGRID) [PMID 33961781]; APOA4 (BioGRID) [PMID 33961781]; APOB (BioGRID) [PMID 33961781]; ARHGAP1 (BioGRID) [PMID 33961781]; ARL8B (BioGRID) [PMID 33961781]; C3 (BioGRID) [PMID 33961781]; C4BPA (BioGRID) [PMID 33961781]; C5 (BioGRID) [PMID 33961781]; CALML3 (BioGRID) [PMID 33961781]; CALML5 (BioGRID) [PMID 33961781].
PHF11 interacts with CASP6 (BioGRID) [PMID 33961781]; CBR1 (BioGRID) [PMID 33961781]; CERS3 (BioGRID) [PMID 33961781]; CFB (BioGRID) [PMID 33961781]; CFH (BioGRID) [PMID 33961781]; CKAP4 (BioGRID) [PMID 33961781]; CP (BioGRID) [PMID 33961781]; CRYAB (BioGRID) [PMID 33961781]; CRYBG1 (BioGRID) [PMID 33961781]; CSNK2B (BioGRID) [PMID 21988832]; EHD1 (BioGRID) [PMID 33961781]; ENDOU (BioGRID) [PMID 33961781]; EVPL (BioGRID) [PMID 33961781]; FCGBP (BioGRID) [PMID 33961781]; FGA (BioGRID) [PMID 33961781]; FGB (BioGRID) [PMID 33961781]; FGG (BioGRID) [PMID 33961781]; GC (BioGRID) [PMID 33961781]; GLUL (BioGRID) [PMID 33961781]; GM2A (BioGRID) [PMID 33961781]; GSDMA (BioGRID) [PMID 33961781]; H1-5 (BioGRID) [PMID 33961781]; H3-7 (BioGRID) [PMID 33961781]; HAL (BioGRID) [PMID 33961781]; HIP1R (BioGRID) [PMID 33961781].
PHF11 interacts with HMGCS1 (BioGRID) [PMID 33961781]; HMOX1 (BioGRID) [PMID 33961781]; HP (BioGRID) [PMID 33961781]; HPR (BioGRID) [PMID 33961781]; HPX (BioGRID) [PMID 33961781]; HRG (BioGRID) [PMID 33961781]; IGHM (BioGRID) [PMID 33961781]; IGLL5 (BioGRID) [PMID 33961781]; IL1RN (BioGRID) [PMID 33961781]; IL36G (BioGRID) [PMID 33961781]; IL36RN (BioGRID) [PMID 33961781]; ITIH1 (BioGRID) [PMID 33961781]; ITIH2 (BioGRID) [PMID 33961781]; ITIH4 (BioGRID) [PMID 33961781]; IVL (BioGRID) [PMID 33961781]; KLK10 (BioGRID) [PMID 33961781]; KLK6 (BioGRID) [PMID 33961781]; KLK7 (BioGRID) [PMID 33961781]; KNG1 (BioGRID) [PMID 33961781]; LCN2 (BioGRID) [PMID 33961781]; LGALS7 (BioGRID) [PMID 33961781]; LGALS7B (BioGRID) [PMID 33961781]; LSM8 (IntAct/BioGRID) [PMID 21988832]; MAB21L4 (BioGRID) [PMID 33961781]; MACROH2A1 (BioGRID) [PMID 33961781].
PHF11 interacts with MCPH1 (BioGRID) [PMID 21988832]; NAGK (BioGRID) [PMID 33961781]; NAPA (BioGRID) [PMID 33961781]; NCCRP1 (BioGRID) [PMID 33961781]; NDRG2 (BioGRID) [PMID 33961781]; NT5C3A (BioGRID) [PMID 33961781]; NUTF2 (IntAct/BioGRID) [PMID 32296183]; ORM1 (BioGRID) [PMID 33961781]; ORM2 (BioGRID) [PMID 33961781]; PIAS4 (BioGRID) [PMID 21988832]; PKP1 (BioGRID) [PMID 33961781]; PLA2G4D (BioGRID) [PMID 33961781]; PLA2G4E (BioGRID) [PMID 33961781]; PLG (BioGRID) [PMID 33961781]; POF1B (BioGRID) [PMID 33961781]; PON1 (BioGRID) [PMID 33961781]; PPIA (BioGRID) [PMID 33961781]; PPIB (BioGRID) [PMID 33961781]; PPL (BioGRID) [PMID 33961781]; PPP2R5A (BioGRID) [PMID 33961781]; PPP2R5B (BioGRID) [PMID 33961781]; PPP2R5C (BioGRID) [PMID 33961781]; PPP2R5D (BioGRID) [PMID 33961781]; PSMD10 (BioGRID) [PMID 33961781]; QDPR (BioGRID) [PMID 33961781].
PHF11 interacts with QSOX1 (BioGRID) [PMID 33961781]; RAB5A (BioGRID) [PMID 33961781]; RNASE7 (BioGRID) [PMID 33961781]; S100A7 (BioGRID) [PMID 33961781]; S100A7A (BioGRID) [PMID 33961781]; S100A8 (BioGRID) [PMID 33961781]; S100A9 (BioGRID) [PMID 33961781]; SBSN (BioGRID) [PMID 33961781]; SDCBP (IntAct/BioGRID) [PMID 32296183]; SDR16C5 (BioGRID) [PMID 33961781]; SERPINA1 (BioGRID) [PMID 33961781]; SERPINA3 (BioGRID) [PMID 33961781]; SERPINB13 (BioGRID) [PMID 33961781]; SERPINB2 (BioGRID) [PMID 33961781]; SERPINB3 (BioGRID) [PMID 33961781]; SERPINB4 (BioGRID) [PMID 33961781]; SERPINB7 (BioGRID) [PMID 33961781]; SERPIND1 (BioGRID) [PMID 33961781]; SERPINF1 (BioGRID) [PMID 33961781]; SERPING1 (BioGRID) [PMID 33961781]; SPATC1L (IntAct/BioGRID) [PMID 32296183]; STAT3 (BioGRID) [PMID 33961781]; SULT1A2 (IntAct/BioGRID) [PMID 26186194, 28514442, 33961781]; SULT2B1 (BioGRID) [PMID 33961781]; TEKT4 (IntAct/BioGRID) [PMID 32296183].
PHF11 interacts with TF (BioGRID) [PMID 33961781]; TGM1 (BioGRID) [PMID 33961781]; TGM3 (BioGRID) [PMID 33961781]; TIGAR (BioGRID) [PMID 33961781]; TMEM40 (BioGRID) [PMID 33961781]; TREX2 (BioGRID) [PMID 33961781]; TRIM14 (BioGRID) [PMID 29053956]; TRIM29 (BioGRID) [PMID 33961781]; TRIM41 (IntAct/BioGRID) [PMID 32296183]; TTR (BioGRID) [PMID 33961781]; TYMP (BioGRID) [PMID 33961781]; VTN (BioGRID) [PMID 33961781].